# neonatal-onset type II citrullinemia

Organism: Homo sapiens
Source: Rat Genome Database disease ontology annotations
Evidence codes: EXP inferred from experiment; IAGP association of genotype and phenotype

A citrullinemia characterized by poor growth, intrahepatic cholestasis, and increased serum citrulline that has material basis in homozygous or compound heterozygous mutation in the SLC25A13 gene on chromosome 7q21.

Genes annotated directly (1):
- SLC25A13 (solute carrier family 25 member 13): EXP from CTD; IAGP from ClinVar; IAGP from OMIM; 5 more

Identifier: DOID:0070341
Synonyms: CDNI; neonatal citrullinemia; neonatal citrullinemias; neonatal intrahepatic cholestasis caused by citrin deficiency; NEONATAL INTRAHEPATIC CHOLESTASIS DUE TO CITRIN DEFICIENCY; neonatal-onset citrullinemia type 2
Parent terms: is a autosomal recessive disease; is a Citrullinemia Type 2
